Relations of Homo sapiens CPA3 in curated interaction databases, through Pathway Commons

CPA3 interacts with DMTN (BioGRID) [PMID 33961781]; H1-10 (IntAct/BioGRID) [PMID 30021884]; USP48 (BioGRID) [PMID 36607699].